# ephrin receptor binding (GO:0046875)

Organism: Homo sapiens
Source: miEAA, GO Annotations indirect mature

microRNAs (651):
hsa-miR-424-5p, hsa-miR-4463, hsa-miR-509-5p, hsa-miR-548j-5p, hsa-miR-650, hsa-miR-7-5p, hsa-miR-6747-5p, hsa-miR-1255a, hsa-miR-940, hsa-miR-548ar-5p, hsa-miR-4667-5p, hsa-miR-6857-5p, hsa-miR-3128, hsa-miR-122-5p, hsa-miR-4320, hsa-miR-6834-5p, hsa-miR-4438, hsa-miR-4755-5p, hsa-miR-4673, hsa-miR-1-3p, hsa-miR-373-3p, hsa-miR-4282, hsa-miR-7702, hsa-miR-4726-5p, hsa-miR-324-3p,
hsa-miR-4519, hsa-miR-429, hsa-miR-548ae-3p, hsa-miR-6803-3p, hsa-miR-6717-5p, hsa-miR-4508, hsa-miR-1537-5p, hsa-miR-4483, hsa-miR-1915-3p, hsa-miR-4307, hsa-miR-6814-5p, hsa-miR-6715a-3p, hsa-miR-548a-5p, hsa-miR-15a-5p, hsa-miR-27a-3p, hsa-miR-3689a-5p, hsa-miR-5588-5p, hsa-miR-7854-3p, hsa-miR-22-3p, hsa-miR-4781-3p, hsa-miR-548i, hsa-miR-924, hsa-miR-26b-5p, hsa-miR-6883-3p, hsa-miR-200a-3p,
hsa-miR-526b-3p, hsa-miR-548aj-3p, hsa-miR-6765-3p, hsa-miR-576-5p, hsa-miR-376c-3p, hsa-miR-548ak, hsa-miR-522-3p, hsa-miR-4468, hsa-miR-1343-5p, hsa-miR-500b-5p, hsa-miR-6805-5p, hsa-miR-6513-5p, hsa-miR-6829-3p, hsa-miR-6788-5p, hsa-miR-548ae-5p, hsa-miR-6741-3p, hsa-miR-6883-5p, hsa-miR-92b-3p, hsa-miR-548l, hsa-miR-222-3p, hsa-miR-4533, hsa-miR-548d-3p, hsa-miR-4484, hsa-miR-433-3p, hsa-miR-23b-3p,
hsa-miR-15b-5p, hsa-miR-320d, hsa-miR-302c-3p, hsa-miR-17-3p, hsa-miR-502-3p, hsa-let-7b-5p, hsa-miR-362-3p, hsa-miR-548ah-5p, hsa-miR-320c, hsa-miR-548h-5p, hsa-miR-548am-3p, hsa-miR-625-5p, hsa-miR-3938, hsa-miR-33a-5p, hsa-miR-4455, hsa-miR-30c-2-3p, hsa-miR-509-3-5p, hsa-miR-30b-5p, hsa-miR-1972, hsa-miR-4652-3p, hsa-miR-124-3p, hsa-miR-3690, hsa-miR-4795-5p, hsa-miR-3622b-5p, hsa-miR-204-5p,
hsa-miR-4254, hsa-miR-1224-3p, hsa-miR-6791-3p, hsa-miR-1193, hsa-miR-7156-3p, hsa-miR-6768-3p, hsa-miR-744-5p, hsa-miR-509-3p, hsa-miR-367-5p, hsa-miR-3689b-5p, hsa-miR-6748-5p, hsa-miR-6763-5p, hsa-miR-6778-5p, hsa-miR-3941, hsa-miR-548f-3p, hsa-miR-5006-3p, hsa-miR-548aq-5p, hsa-miR-5008-5p, hsa-miR-520e-3p, hsa-miR-93-5p, hsa-miR-125a-5p, hsa-let-7e-5p, hsa-miR-147a, hsa-miR-1233-5p, hsa-miR-3122,
hsa-miR-3934-5p, hsa-miR-548j-3p, hsa-miR-548c-5p, hsa-miR-27b-3p, hsa-miR-6796-5p, hsa-miR-548y, hsa-miR-3065-5p, hsa-miR-187-5p, hsa-miR-4524a-3p, hsa-miR-6821-3p, hsa-miR-4717-5p, hsa-miR-3665, hsa-miR-423-3p, hsa-miR-6894-5p, hsa-miR-126-3p, hsa-miR-372-3p, hsa-miR-105-5p, hsa-miR-1294, hsa-miR-450a-1-3p, hsa-miR-3197, hsa-miR-4781-5p, hsa-miR-4716-3p, hsa-miR-744-3p, hsa-miR-3126-5p, hsa-miR-6733-5p,
hsa-miR-449b-5p, hsa-miR-4685-3p, hsa-miR-6134, hsa-miR-5680, hsa-miR-1179, hsa-miR-8054, hsa-miR-1304-3p, hsa-miR-221-5p, hsa-miR-3689d, hsa-miR-6726-5p, hsa-miR-2682-5p, hsa-miR-8085, hsa-miR-149-5p, hsa-miR-4447, hsa-miR-6780b-5p, hsa-miR-1305, hsa-miR-1827, hsa-miR-512-5p, hsa-miR-26a-5p, hsa-miR-125a-3p, hsa-miR-4640-5p, hsa-miR-6785-5p, hsa-miR-496, hsa-miR-370-3p, hsa-miR-16-5p,
hsa-miR-6715b-3p, hsa-miR-1913, hsa-miR-6859-3p, hsa-miR-3163, hsa-let-7g-5p, hsa-miR-3622b-3p, hsa-miR-7853-5p, hsa-miR-9-5p, hsa-miR-4777-3p, hsa-miR-7110-5p, hsa-miR-4316, hsa-miR-6165, hsa-miR-4330, hsa-miR-548au-5p, hsa-miR-128-3p, hsa-miR-4726-3p, hsa-miR-4725-3p, hsa-miR-4798-3p, hsa-miR-622, hsa-miR-411-5p, hsa-miR-6865-5p, hsa-miR-26b-3p, hsa-miR-3621, hsa-miR-185-3p, hsa-miR-3151-5p,
hsa-miR-6867-5p, hsa-miR-150-5p, hsa-miR-3194-3p, hsa-miR-7847-3p, hsa-miR-520c-3p, hsa-miR-766-5p, hsa-miR-410-3p, hsa-miR-548h-3p, hsa-miR-4789-3p, hsa-miR-185-5p, hsa-miR-6893-3p, hsa-miR-873-3p, hsa-miR-9-3p, hsa-miR-8066, hsa-miR-34a-5p, hsa-miR-5582-3p, hsa-miR-8089, hsa-miR-3928-3p, hsa-miR-6739-5p, hsa-miR-31-5p, hsa-miR-548b-5p, hsa-miR-4524a-5p, hsa-miR-6740-5p, hsa-miR-5580-3p, hsa-miR-5698,
hsa-miR-646, hsa-miR-30c-1-3p, hsa-miR-1205, hsa-miR-4721, hsa-miR-520f-5p, hsa-miR-4693-3p, hsa-miR-4745-5p, hsa-miR-9500, hsa-miR-29a-3p, hsa-let-7a-2-3p, hsa-miR-1281, hsa-miR-4758-3p, hsa-miR-520b-3p, hsa-miR-4632-3p, hsa-miR-4429, hsa-miR-449c-5p, hsa-miR-3913-5p, hsa-miR-106b-3p, hsa-miR-4510, hsa-miR-4700-5p, hsa-miR-362-5p, hsa-miR-548o-5p, hsa-miR-6846-3p, hsa-miR-6507-3p, hsa-miR-92a-2-5p,
hsa-miR-3692-3p, hsa-miR-664b-5p, hsa-miR-5582-5p, hsa-miR-640, hsa-miR-660-3p, hsa-miR-224-3p, hsa-miR-330-3p, hsa-miR-511-3p, hsa-miR-3175, hsa-miR-548g-3p, hsa-miR-5011-5p, hsa-miR-30b-3p, hsa-miR-100-5p, hsa-miR-6077, hsa-miR-6072, hsa-miR-3189-5p, hsa-miR-6790-3p, hsa-miR-3161, hsa-miR-6875-5p, hsa-miR-150-3p, hsa-miR-18a-3p, hsa-miR-1207-3p, hsa-miR-431-5p, hsa-miR-4511, hsa-miR-4643,
hsa-miR-423-5p, hsa-miR-548w, hsa-miR-34b-5p, hsa-miR-3662, hsa-miR-6827-5p, hsa-miR-548c-3p, hsa-miR-129-1-3p, hsa-miR-1184, hsa-miR-3202, hsa-miR-224-5p, hsa-miR-484, hsa-miR-6499-3p, hsa-miR-221-3p, hsa-miR-503-5p, hsa-miR-4481, hsa-miR-200c-3p, hsa-miR-8073, hsa-miR-548ab, hsa-miR-6893-5p, hsa-miR-942-5p, hsa-miR-548x-3p, hsa-miR-6835-3p, hsa-let-7c-5p, hsa-miR-10a-3p, hsa-miR-548ah-3p,
hsa-miR-1283, hsa-miR-520d-3p, hsa-miR-4284, hsa-miR-6794-5p, hsa-miR-501-5p, hsa-miR-7-1-3p, hsa-miR-4487, hsa-miR-141-3p, hsa-miR-6854-5p, hsa-let-7i-5p, hsa-miR-4733-5p, hsa-miR-7843-3p, hsa-miR-519d-3p, hsa-miR-8077, hsa-miR-6745, hsa-let-7g-3p, hsa-miR-4430, hsa-let-7f-5p, hsa-miR-664a-5p, hsa-miR-210-3p, hsa-miR-4306, hsa-miR-6778-3p, hsa-miR-3192-5p, hsa-miR-5197-3p, hsa-miR-4784,
hsa-miR-4728-5p, hsa-miR-497-5p, hsa-miR-4695-5p, hsa-miR-132-3p, hsa-let-7a-5p, hsa-miR-6840-3p, hsa-miR-4310, hsa-miR-3915, hsa-miR-3691-5p, hsa-miR-6769a-5p, hsa-miR-574-5p, hsa-miR-125b-5p, hsa-miR-6511a-5p, hsa-miR-194-3p, hsa-miR-96-5p, hsa-miR-3148, hsa-miR-1273h-3p, hsa-miR-4710, hsa-miR-432-3p, hsa-miR-302e, hsa-miR-3973, hsa-miR-670-5p, hsa-miR-6769b-5p, hsa-miR-564, hsa-miR-302b-3p,
hsa-miR-6794-3p, hsa-miR-148b-3p, hsa-miR-548n, hsa-miR-545-3p, hsa-miR-6818-5p, hsa-miR-2113, hsa-miR-491-5p, hsa-miR-6848-5p, hsa-miR-192-5p, hsa-miR-1277-5p, hsa-miR-1226-5p, hsa-miR-4799-5p, hsa-miR-5001-5p, hsa-miR-1263, hsa-miR-8485, hsa-miR-1255b-5p, hsa-miR-205-5p, hsa-miR-613, hsa-miR-4794, hsa-miR-6890-3p, hsa-miR-628-5p, hsa-miR-98-5p, hsa-miR-20a-5p, hsa-miR-6731-5p, hsa-miR-4260,
hsa-miR-31-3p, hsa-miR-196b-5p, hsa-miR-580-5p, hsa-miR-7155-5p, hsa-miR-6766-5p, hsa-miR-548e-3p, hsa-miR-5591-5p, hsa-miR-487b-5p, hsa-miR-3650, hsa-miR-5196-3p, hsa-miR-6516-5p, hsa-miR-501-3p, hsa-miR-3689f, hsa-miR-4302, hsa-miR-4500, hsa-miR-939-5p, hsa-miR-143-5p, hsa-miR-6862-5p, hsa-miR-3680-5p, hsa-miR-4524b-5p, hsa-miR-4668-5p, hsa-miR-6130, hsa-miR-6809-5p, hsa-miR-6787-5p, hsa-miR-4789-5p,
hsa-miR-142-5p, hsa-miR-4749-5p, hsa-miR-4655-3p, hsa-miR-4253, hsa-miR-3609, hsa-miR-186-5p, hsa-miR-4498, hsa-miR-10b-5p, hsa-miR-548ap-5p, hsa-let-7d-5p, hsa-miR-32-3p, hsa-miR-4801, hsa-miR-1910-3p, hsa-miR-126-5p, hsa-miR-548au-3p, hsa-miR-5192, hsa-miR-762, hsa-miR-34c-3p, hsa-miR-6128, hsa-miR-4747-5p, hsa-miR-4300, hsa-miR-6880-5p, hsa-miR-657, hsa-miR-548aq-3p, hsa-miR-2110,
hsa-miR-4472, hsa-miR-4492, hsa-miR-3155a, hsa-miR-103a-3p, hsa-miR-216b-3p, hsa-miR-5590-3p, hsa-miR-5586-3p, hsa-miR-6133, hsa-miR-5010-5p, hsa-miR-583, hsa-miR-206, hsa-miR-4796-3p, hsa-miR-6815-5p, hsa-miR-3191-5p, hsa-miR-6810-5p, hsa-miR-6846-5p, hsa-miR-3924, hsa-miR-190a-3p, hsa-miR-891a-3p, hsa-miR-6764-5p, hsa-miR-3622a-3p, hsa-miR-6732-5p, hsa-miR-17-5p, hsa-miR-320b, hsa-miR-2054,
hsa-miR-4778-5p, hsa-miR-605-3p, hsa-miR-3678-3p, hsa-miR-4679, hsa-miR-34c-5p, hsa-miR-96-3p, hsa-miR-627-5p, hsa-miR-6825-5p, hsa-miR-29b-3p, hsa-miR-3165, hsa-miR-320a-3p, hsa-miR-155-5p, hsa-miR-760, hsa-miR-4645-5p, hsa-miR-93-3p, hsa-miR-7154-3p, hsa-miR-30e-3p, hsa-miR-603, hsa-miR-4271, hsa-miR-548bb-3p, hsa-miR-6836-3p, hsa-miR-3616-3p, hsa-miR-4418, hsa-miR-4723-5p, hsa-miR-375-3p,
hsa-miR-4999-5p, hsa-miR-466, hsa-miR-1237-5p, hsa-miR-7157-5p, hsa-miR-548bb-5p, hsa-miR-4720-5p, hsa-miR-378a-3p, hsa-miR-6891-3p, hsa-miR-3123, hsa-miR-541-5p, hsa-miR-6129, hsa-miR-6847-3p, hsa-miR-548az-5p, hsa-miR-30d-3p, hsa-miR-3169, hsa-miR-582-5p, hsa-miR-339-5p, hsa-miR-6882-3p, hsa-miR-4639-3p, hsa-miR-129-5p, hsa-miR-500a-3p, hsa-miR-512-3p, hsa-miR-6808-5p, hsa-miR-654-5p, hsa-miR-454-5p,
hsa-miR-203a-3p, hsa-miR-4665-5p, hsa-miR-10b-3p, hsa-miR-2278, hsa-miR-6842-5p, hsa-miR-449a, hsa-miR-200b-3p, hsa-miR-548ar-3p, hsa-miR-3190-3p, hsa-miR-4287, hsa-miR-20b-5p, hsa-miR-4779, hsa-miR-6081, hsa-miR-10a-5p, hsa-miR-6747-3p, hsa-miR-6765-5p, hsa-miR-4477a, hsa-miR-510-5p, hsa-miR-4263, hsa-miR-1293, hsa-miR-4644, hsa-miR-548az-3p, hsa-miR-4718, hsa-miR-3173-3p, hsa-miR-3911,
hsa-miR-5693, hsa-miR-4684-3p, hsa-miR-3153, hsa-miR-6787-3p, hsa-miR-127-3p, hsa-miR-1257, hsa-miR-205-3p, hsa-miR-3680-3p, hsa-miR-127-5p, hsa-miR-6752-5p, hsa-miR-2392, hsa-miR-4488, hsa-miR-584-5p, hsa-miR-4428, hsa-miR-6783-5p, hsa-miR-920, hsa-miR-1306-5p, hsa-miR-455-3p, hsa-miR-215-5p, hsa-miR-1908-5p, hsa-miR-1208, hsa-miR-5196-5p, hsa-miR-548ad-5p, hsa-miR-4790-3p, hsa-miR-331-3p,
hsa-miR-6833-5p, hsa-miR-548ay-5p, hsa-miR-548k, hsa-miR-3184-5p, hsa-miR-106a-5p, hsa-miR-6891-5p, hsa-miR-7851-3p, hsa-miR-559, hsa-miR-765, hsa-miR-3120-3p, hsa-miR-4731-3p, hsa-miR-6756-5p, hsa-miR-6895-5p, hsa-miR-142-3p, hsa-miR-3945, hsa-miR-4278, hsa-miR-558, hsa-miR-5010-3p, hsa-miR-6838-5p, hsa-miR-7973, hsa-miR-298, hsa-miR-149-3p, hsa-miR-548an, hsa-miR-548v, hsa-miR-520a-3p,
hsa-miR-92a-3p, hsa-miR-1275, hsa-miR-3140-3p, hsa-miR-3714, hsa-miR-548a-3p, hsa-miR-3689e, hsa-miR-4706, hsa-miR-548b-3p, hsa-miR-548as-5p, hsa-miR-138-2-3p, hsa-miR-33b-5p, hsa-miR-3612, hsa-miR-195-5p, hsa-miR-1267, hsa-miR-135a-5p, hsa-miR-644a, hsa-miR-619-3p, hsa-miR-30a-3p, hsa-miR-302a-3p, hsa-miR-3155b, hsa-miR-342-3p, hsa-miR-6760-3p, hsa-miR-5572, hsa-miR-1296-3p, hsa-miR-7106-5p,
hsa-miR-4446-5p, hsa-miR-151a-3p, hsa-miR-548ac, hsa-miR-106b-5p, hsa-miR-4697-5p, hsa-miR-216a-5p, hsa-miR-6090, hsa-miR-450a-2-3p, hsa-miR-335-5p, hsa-miR-1301-3p, hsa-miR-6871-5p, hsa-miR-513a-5p, hsa-miR-3150b-3p, hsa-miR-637, hsa-miR-3652, hsa-miR-329-3p, hsa-miR-135b-3p, hsa-miR-7111-5p, hsa-miR-487a-5p, hsa-miR-548z, hsa-miR-548av-5p, hsa-miR-497-3p, hsa-miR-6742-5p, hsa-miR-302d-3p, hsa-miR-6851-5p,
hsa-miR-218-5p, hsa-miR-363-5p, hsa-miR-4458, hsa-miR-3135b, hsa-miR-188-3p, hsa-miR-365a-3p, hsa-miR-3150a-3p, hsa-miR-548d-5p, hsa-miR-548t-5p, hsa-miR-6802-5p, hsa-miR-95-5p, hsa-miR-1260b, hsa-miR-873-5p, hsa-miR-548am-5p, hsa-miR-4799-3p, hsa-miR-6878-5p, hsa-miR-663a, hsa-miR-30a-5p, hsa-miR-6127, hsa-miR-5699-5p, hsa-miR-504-3p, hsa-miR-4525, hsa-miR-6870-5p, hsa-miR-7-2-3p, hsa-miR-4524b-3p,
hsa-miR-541-3p
